Disease: C1 inhibitor deficiency
Species: Rattus norvegicus
Database: Rat Genome Database disease ontology annotations
Description: A complement deficiency that is a functional deficiency in the complement component C1 inhibitor leading to hereditary angioedema (HAE) involving swelling due to leakage of fluid from blood vessels into connective tissue.
Identifier: DOID:0060002
Synonyms: C1 esterase inhibitor deficiency; deficiency of C1 esterase inhibitor
Parent terms: is a complement deficiency
Child terms with annotated genes: hereditary angioedema 1 (3)
Evidence codes: ISO sequence orthology

Genes annotated directly (3):
- Slc34a1 (solute carrier family 34 member 1): ISO from ClinVar PMID:25741868
- Serping1 (serpin family G member 1): ISO from ClinVar PMID:11112899
- F12 (coagulation factor XII): ISO from ClinVar PMID:25741868

Further genes annotated to more specific terms (2):
- C1s (complement C1s)
- Mak (male germ cell-associated kinase)
